G alpha (z) signalling events
Homo sapiens, Harmonizome dataset Reactome Pathways 2024

Link: https://reactome.org/PathwayBrowser/#/R-HSA-418597
Set type: pathway
Association: protein-pathway associations from curated pathways
Measurement: association by literature curation

Genes (48):
RGS20, PRKCA, ADRA2C, GNAS, PRKCB, ADCY3, GNG11, GNG2, GNGT2, GNAZ, ADCY2, GNG10, PRKCG, GNG7, ADRA2A, PRKCE, GNB1, ADCY7, PRKCD, GNG3, GNAT3, ADCY4, RGS19, GNAI1, GNAI2,
GNG8, GNAI3, ADCY5, RGS16, RGS17, GNG13, ADCY9, ADRA2B, RGS4, GNGT1, RGSL1, GNG5, GNB2, ADCY1, PRKCQ, PRKCH, GNB4, GNG12, ADCY6, GNB3, GNB5, GNG4, ADCY8
